Gene list: PHOX2B
Species: Homo sapiens
Database: Harmonizome dataset Pathway Commons Protein-Protein Interactions
Description: paired-like homeobox 2b. The DNA-associated protein encoded by this gene is a member of the paired family of homeobox proteins localized to the nucleus. The protein functions as a transcription factor involved in the development of several major noradrenergic neuron populations and the determination of neurotransmitter phenotype. The gene product is linked to enhancement of second messenger-mediated activation of the dopamine beta-hydroylase, c-fos promoters and several enhancers, including cyclic amp-response element and serum-response element. [provided by RefSeq, Jul 2008] (NCBI Entrez Gene Database, 8929)
Link: http://www.ncbi.nlm.nih.gov/gene/8929
Set type: interacting protein
Association: protein-protein associations from low-throughput or high-throughput protein-protein interaction data
Measurement: association by data aggregation

Genes (1):
- UBC (ubiquitin C)
